adenosine deaminase activity
Candidozyma auris, Gene Ontology annotations

Catalysis of the reaction: adenosine + H2O = inosine + NH4+.

Identifier: GO:0004000
Synonyms: adenosine deaminase reaction
Parent terms: is a hydrolase activity, acting on carbon-nitrogen (but not peptide) bonds, in cyclic amidines; is a deaminase activity
Child terms with annotated genes: tRNA-specific adenosine deaminase activity (1)
Aspect: molecular function
Evidence codes: IEA electronic annotation

Genes annotated directly (2):
- CJI97_000916: enables, IEA
- B9J08_000898: enables, IEA
